# negative regulation of skeletal muscle cell differentiation (GO:2001015)

Organism: Rattus norvegicus
Source: miEAA, GO Annotations indirect mature

microRNAs (2):
rno-miR-145-5p, rno-miR-9a-5p
